Gene set: tube formation (GO:0035148)
Species: Drosophila melanogaster
Database: FlyEnrichr library GO Biological Process GeneRIF
Set type: genes linked to the term through PubMed papers that mention both

Genes (10):
serp, Mmp2, Idgf6, crb, Idgf1, tyn, Mmp1, Idgf4, Egfr, Idgf2
